Phenotype: increased histone H4-K5 acetylation at silent mating-type cassette during vegetative growth
Species: Schizosaccharomyces pombe
Database: PomBase single-locus phenotype annotations
Description: A cellular process phenotype observed in the vegetative growth phase of the life cycle in which acetylation of lysine at position 5 of histone H4 at the silent mating type cassette occurs to a greater extent than normal.
Identifier: FYPO:0008172
Parent terms: is a increased histone H4-K5 acetylation during vegetative growth

Genes whose perturbation gives this phenotype (3):
- atf1 (Atf-CREB family transcription factor Atf1): atf1delta (deletion, Chromatin immunoprecipitation experiment) PMID:15292231
- clr6 (class 1 histone deacetylase Clr6): clr6-1 (amino_acid_mutation, Not assayed or wild type, Chromatin immunoprecipitation experiment) PMID:15292231
- pcr1 (DNA-binding transcription factor Pcr1): pcr1delta (deletion, Chromatin immunoprecipitation experiment) PMID:15292231
